Gene list: ERAP1-like C-terminal domain
Species: Homo sapiens
Database: Harmonizome dataset InterPro Predicted Protein Domain Annotations
Link: https://www.ebi.ac.uk/interpro/entry/IPR024571
Set type: protein domain
Association: protein-protein domain associations by sequence similarity to domain signatures
Measurement: association by computational motif search

Genes (8):
ANPEP, ENPEP, ERAP1, ERAP2, LNPEP, LVRN, NPEPPS, TRHDE
